ribonuclease H2 complex
Rattus norvegicus, Gene Ontology annotations

A protein complex that possesses ribonuclease H activity, in which the catalytic subunit is a member of the RNase H2 (or HII) class. For example, in Saccharomyces the complex contains Rnh201p, Rnh202p and Rnh203p.

Identifier: GO:0032299
Synonyms: RNase H2 complex
Parent terms: is a intracellular protein-containing complex; is a catalytic complex
Aspect: cellular component
Evidence codes: IBA biological aspect of ancestor; IEA electronic annotation; ISO sequence orthology; ISS sequence or structural similarity

Genes annotated directly (3):
- Rnaseh2c (ribonuclease H2, subunit C): part of, IEA; IBA; ISO
- Rnaseh2b (ribonuclease H2, subunit B): part of, IEA; ISS; IBA; ISO
- Rnaseh2a (ribonuclease H2, subunit A): part of, ISS; IBA; IEA; ISO
